cellular response to chemokine
Homo sapiens, Harmonizome dataset GO Biological Process Annotations 2025

Link: http://amigo.geneontology.org/amigo/term/GO:1990869
Set type: biological process
Association: gene-biological process associations from curated gene annotations
Measurement: association by literature curation

Genes (49):
- STK39 (serine/threonine kinase 39)
- RIPOR2 (RHO family interacting cell polarization regulator 2)
- CCL13 (C-C motif chemokine ligand 13)
- CCL16 (C-C motif chemokine ligand 16)
- GPR35 (G protein-coupled receptor 35)
- CXCL10 (C-X-C motif chemokine ligand 10)
- CCL23 (C-C motif chemokine ligand 23)
- CCL5 (C-C motif chemokine ligand 5)
- OXSR1 (oxidative stress responsive kinase 1)
- CCL7 (C-C motif chemokine ligand 7)
- CXCL12 (C-X-C motif chemokine ligand 12)
- CCL19 (C-C motif chemokine ligand 19)
- CCL24 (C-C motif chemokine ligand 24)
- CCL18 (C-C motif chemokine ligand 18)
- CCL4 (C-C motif chemokine ligand 4)
- CCR1 (C-C motif chemokine receptor 1)
- PTK2B (protein tyrosine kinase 2 beta)
- RHOA (ras homolog family member A)
- SLC12A2 (solute carrier family 12 member 2)
- CCL11 (C-C motif chemokine ligand 11)
- CCR2 (C-C motif chemokine receptor 2)
- GPR75 (G protein-coupled receptor 75)
- CCL8 (C-C motif chemokine ligand 8)
- CXCL11 (C-X-C motif chemokine ligand 11)
- DOCK8 (dedicator of cytokinesis 8)
- CCL14 (C-C motif chemokine ligand 14)
- CCL3L1 (C-C motif chemokine ligand 3 like 1)
- ACKR3 (atypical chemokine receptor 3)
- CXCL9 (C-X-C motif chemokine ligand 9)
- CCL15 (C-C motif chemokine ligand 15)
- DUSP12 (dual specificity phosphatase 12)
- TFF2 (trefoil factor 2)
- FOXC1 (forkhead box C1)
- CX3CL1 (C-X3-C motif chemokine ligand 1)
- XCL1 (X-C motif chemokine ligand 1)
- ZC3H12A (zinc finger CCCH-type containing 12A)
- CCL2 (C-C motif chemokine ligand 2)
- CCL21 (C-C motif chemokine ligand 21)
- XCL2 (X-C motif chemokine ligand 2)
- CCL1 (C-C motif chemokine ligand 1)
- WNK1 (WNK lysine deficient protein kinase 1)
- CCL26 (C-C motif chemokine ligand 26)
- SH2B3 (SH2B adaptor protein 3)
- CCL4L1 (C-C motif chemokine ligand 4 like 1)
- CCL25 (C-C motif chemokine ligand 25)
- RIPOR1 (RHO family interacting cell polarization regulator 1)
- LRCH1 (leucine rich repeats and calponin homology domain containing 1)
- CCL3 (C-C motif chemokine ligand 3)
- CCL22 (C-C motif chemokine ligand 22)
